Disease: X-linked dyserythropoietic anemia
Species: Drosophila melanogaster
Database: Alliance of Genome Resources disease annotations
Description: An anemia characterized by early-onset anemia and bone marrow erythroid hypoplasia with variable neutropenia that has material basis in hemizygous splice-site mutation in the GATA1 gene on chromosome Xp11.23. This mutaion impairs expression of the long isoform of GATA1 but expression of a short form is seen.
Identifier: DOID:0112156
Synonyms: XLANP; X-linked anemia with/without neutropenia and/or platelet abnormalities; X-linked anemia with or without neutropenia and/or platelet abnormalities; X-linked dyserythropoietic anemia with abnormal platelets and neutropenia
Parent terms: is a X-linked recessive disease; is a neutropenia; is a blood platelet disease; is a anemia
Evidence codes: IEA electronic annotation

Associated genes (2):
- GATAd (GATAd): implicated via orthology, IEA based on GATA1 (Hsa)
- srp (serpent): implicated via orthology, IEA based on GATA1 (Hsa)
